Compound: PD230019
Species: Homo sapiens
Database: Probes & Drugs

Targets (4):
- FTL (ferritin light chain): biochemical pActivity 4.5
- MAPT (microtubule associated protein tau): biochemical pActivity 4.53
- TGR: biochemical pActivity 5.45
- GAA (alpha glucosidase): biochemical pActivity 5.45
